Transcription factor: DPRX (divergent-paired related homeobox)
Species: Homo sapiens
Database: ChEA3 tissue library, pancreas
Content: genes co-expressed with the factor in samples of this tissue

Co-expressed genes (300):
SSMEM1, CTBP2P7, KCTD18, FBXW4, FUT5, CTAG1A, RP11-779O18.2, LRRC3C, PARP6, REV1, JUND, PPP1R42, PP2D1, UPF3A, LUZP4, RP3-403A15.5, RAC1P1, AMELY, WHAMM, GPRIN1, COLEC11, CIRBP, FAM229A, PHF1, RP11-811O14.1,
ZNF554, ATF4, CRTC3, PPP1R15A, GTF2IRD2B, EFCC1, NAT16, AMPD3, SLC25A28, TSPYL2, RPL31P57, RP11-57A19.6, RAB39B, HLF, CRY2, DNAJA4, C7, DUSP8, PHC2, CRTC2, FBXW4P1, LINGO4, SOWAHA, KCTD13, CLGN,
C1QTNF4, CTAG1B, RP11-384B12.3, NR1D2, HMGB3P17, MEF2D, UBXN6, PER2, PPP1R3F, AC005077.8, WDR37, C5orf47, RP11-872D17.8, RAB11FIP5, CFAP144P2, MAPKAPK2, YTHDC1, RRAGC, AC006978.6, ARIH2, SPHK1, SAFB2, LRRC37B, IRS2, ZNF331,
THRA, OR7E129P, MT-ATP8, CXorf38, TOX, RP1-131F15.2, PITHD1, TSSK3, ZNF875, RFPL3, DCLK2, MARK3, KAT8, TEF, MARK4, ZNF639, CIART, GPAA1P2, RP11-43F13.1, USP36, SLC25A36, PPIG, FBXO36, PRXL2C, TRAF3IP2,
DUSP28, RP11-442P12.2, C2orf69, TFEB, ZER1, H2AZP6, BICD1P1, AMZ2P1, RPS12P15, RP9P, RNMT, BRI3, RPL9P15, TUSC1, AC005105.2, OR2K2, TGFBRAP1, GPATCH8, INAFM1, AKAP8L, RBBP6, KCMF1, WDR45B, MAP3K2, IL6R,
GPN2, FO538757.1, PIM3, HSPA5, ZCCHC14, ZSCAN12P1, CTB-159G17.3, OR13J1, TRAK1, ABCG1, DCUN1D2, PCDHB4, CLASRP, ATG14, COG7, RPP14, RP5-1041C10.3, SULT4A1, RP11-554D14.3, SLC25A36P1, IRF2BP1, SLC25A16, WI2-2118C23.2, PACRGL, CENATAC,
PLEKHA3, TMOD1, KLF11, SFSWAP, ZNF275, GADD45A, HYAL6P, ANKLE2, RP11-89B16.2, AC018442.1, FBXO25, DPT, CSNK1E, SRSF11, GTF2IRD1, ZNF853, FAM131A, WHRN, MYOC, AC005086.2, THUMPD3, KIAA0408, USP42, ZNF829, CALY,
POMZP3, RP11-286N22.8, PI4KB, ZNF419, AC005588.2, IFNA5, MT-ND4L, RP11-101K23.1, JUN, USP2, BAZ2B, PIGHP1, PER1, RP11-291L22.9, PRYP6, LMO2, GC, EP400P1, CTB-1144G6.5, PDK4, UBE2QL1, MPP2, SLC71A3P, DEDD2, RP11-329J18.4,
TBC1D15, BLTP3B, AC004824.1, AC004824.2, BRD4, CTD-2583A14.11, CFAP44, AC073052.1, UBE2FP1, ZNF439, CD93, NKAP, RP4-655L22.4, VPS26B, SYNGAP1, AC009120.3, PLEKHM1, SLC25A25, AC093826.1, AC009961.5, RORC, RP11-536C10.10, THAP12P5, SLC6A6, ZSCAN1,
RAB40B, CLIP1, PCDHB7, RP11-526A4.1, FGFR1, ARHGEF37, KCNE4, RPS3AP26, URGCP, ZC3H6, DNAJB2, PEX5, RP11-130N24.2, RP11-598F17.2, MRNIP, NSRP1, FAM167A, XPNPEP3, IFT57, HEBP2, MSH5-SAPCD1, PHB1P19, AC079448.1, MTND4P3, RP11-44D5.1,
LHFPL4, WASH3P, RP11-635N19.2, UBE2D3, RP13-33H18.1, EIF5AP3, DPPA2P3, EMC10, USP9YP10, RP11-229P13.2, AL354828.2, IRGC, PDLIM4, IDS, TCEAL3, WASH7P, FBXO42, ANKHD1, MPPE1, PRRX1, GNL1, SLK, BCL6, IL13RA2, RPS2P44,
ZNF800, RP11-504P24.3, RP11-382A20.3, FOXP1, EIF1AY, ZNF205, PCDHB16, YJU2B, ITPKC, WFDC11, CCDC191, CEBPG, HSP90B1, LRRFIP1, PRKRIP1, FTLP14, RFX2, RPL7P14, G0S2, MAPKAPK5, ANGPTL4, PA2G4P4, TRIM4, RBM25, RPSAP36
